Gene set: perianth
Species: Homo sapiens
Database: Harmonizome dataset TISSUES Text-mining Tissue Protein Expression Evidence Scores
Description: The floral structure comprised of the calyx and corolla especially when the two whorls are fused. (BRENDA Tissue and Enzyme Source Ontology, BTO_0001727)
Set type: tissue
Association: protein-tissue associations from automated text-mining of biomedical literature
Measurement: association by text-mining

Genes (267):
GUSB, MYB, CYCS, MATK, DCAF7, NARS2, ACO1, BOLL, FBP1, AP3B2, KLK15, TOMM5, ACSL1, ZFP62, TAP2, SPEG, CALML3, THUMPD2, SS18L1, SEPTIN3, NFYC, PLAGL2, P4HTM, ALG6, HYI,
BRWD1, GGPS1, AXIN2, IREB2, OSBPL3, PHPT1, TMPRSS11D, RSPH1, CHIA, TCEA1, SLC25A31, HERC5, SERTAD1, ZNF675, GLYATL1, NBPF8, MTERF1, RAI14, KLHL27, ELF2, AP3B1, EXOC7, ATP8A1, BBX, RPAP3,
ALDH4A1, SMARCA1, SRA1, DEFA1B, DNAJC22, IDI1, CYP4A22, DEFA1, WWOX, COASY, HPGDS, RPS16, VILL, MGAM, DGAT1, RFC3, GLRA2, ZNF85, ZFR, TAF1L, TRPC4AP, LEFTY1, HTN3, NEGR1, ACAP3,
TRIM47, NOBOX, COLQ, BEAN1, CDKN2A, FA2H, UBE2S, YJU2B, NBPF10, CNTN2, RNASET2, RPL22, HMGA1, TEAD2, DSTN, DHRS2, GDF15, GPAM, TRIM37, CIRBP, LAX1, SRSF1, LEFTY2, TYR, FANCB,
HAPLN1, FAU, LCN1, LGALS4, HNMT, HAO2, HAO1, CYP4A11, ATXN2, DNAH8, ADGRL1, ITGA2, RNF112, NPW, CPB1, AGO1, FEV, KHDRBS3, SLC25A3, PRDM2, ACO2, TAF1, TRIM25, CHMP2A, PFN1,
MAT2A, SHKBP1, SDCBP, LOX, SLC17A7, SHC2, MBNL1, SOD2, PAF1, GLRX, HMGB2, CCND3, EIF5A, MLYCD, MCM8, MCHR1, H4C12, H4C3, H4C8, H4C2, H4C15, H4C6, H4C11, H4C5, H4C4,
H4C9, H4C1, H4C14, DDB1, H4C13, H4C16, MAT1A, DIO1, ADH1A, PIN1, MECOM, HSPB8, PLOD1, GLUL, TRPV2, GPT, H2AC20, H2AC19, H2AC18, KLF10, UGP2, NUMA1, ME1, MAP2, AGL,
RPL15, CRYGD, MVP, PPA1, FANCD2, HNRNPA1, BUB1B, NKX2-5, ANK1, TAPBP, MNX1, FEN1, MAP4, CTSC, POU2F3, PEAR1, PHGDH, RHAG, JUN, GSR, BMP1, PRKN, CGA, PTGDR2, PTPA,
PAOX, PTGDR, TPI1, NPTXR, USF2, PRODH, HMGCR, NR0B2, TMEM11, ERCC2, LBR, PNPLA2, PFN4, TPM3, ZKSCAN7, PTPN11, PFN2, PI3, HSD11B1, OLR1, CHEK1, DRD3, AOC3, MYLK, DAD1,
CSF2, CD79B, PDSS1, CILK1, DCXR, NEFM, CLPS, ITGA6, TRPV5, BBOX1, CTSB, PRSS21, HNRNPDL, MDH2, CAT, MDH1, APOH, MAPT, NTS, PPP1R12A, NOD2, GAP43, MRC1, PSEN1, CD68,
ALB, ALPP, CALM3, CALM2, CALM1, APP, TRPV6, AOX1, FTO, HMX1, CHRD, FOXG1, YME1L1, INA, COMT, GLO1, HNRNPC
